waist circumference
Homo sapiens, Harmonizome dataset GAD Gene-Disease Associations

The measurement around the body at the level of the ABDOMEN and just above the hip bone. The measurement is usually taken immediately after exhalation. (Experimental Factor Ontology, EFO_0004342)

Set type: disease
Association: gene-disease associations curated from genetic association studies
Measurement: genetic association by data aggregation from genome-wide association and other genetic association studies

Genes (148):
SRPK2, UBE2J2, KLHL36, CDH12, PKHD1, AMBP, IL6, CDH13, LRBA, KIF26A, RGS6, SORCS2, OR51I2, PCDH7, RBM47, NUP85, BCDIN3D, HAS3, SEC14L2, OVCH2, DMAC2L, SCHIP1, KCNJ9, KLF12, SP110,
MEIS2, CCND3, SULT2B1, TPH2, TENM4, SLC39A12, TLE4, CDKL1, RBBP5, PACRG, DHX32, TANC1, NRXN3, SARDH, SEZ6L2, ERC1, KALRN, CTSD, KCND3, TOB1, SLF2, SLC14A2, KANK4, DIPK1C, OR7G1,
ILRUN, LPAR1, MYO18B, COL4A1, RNF215, NPAS3, CCDC169, CSMD3, AGBL1, CYFIP1, RYR2, CAMTA1, LHFPL6, NRG1, SLC9A9, PPARG, C11orf24, SPIDR, L2HGDH, ANO3, UBE2G2, FTO, ACOD1, CWC27, LMO7,
EVA1A, CHN2, FARP1, CTNNA3, SP140, PAX7, OPRM1, PTPRG, TGIF1, SNX25, SPART, ANKS1B, PFKP, SLC24A2, GRIK4, PLEKHG5, EPAS1, TKT, C10orf105, STON1-GTF2A1L, ECT2L, DLG2, CACNG2, CUBN, UBASH3B,
KRI1, FANK1, SOS2, FAM177A1, ASAP2, TLE1, DPT, MED27, GET3, ACOT11, SAMD4A, EDIL3, SH3BP5, NALF1, ASPHD1, ZFHX3, UMOD, BCCIP, NKAIN2, BLTP3A, PCP4, IL1RAP, LDLRAD4, HDAC9, CCDC88C,
LIN28B, GABRB1, NEB, DNAH10, PPP2R3C, ZFAT, FAIM2, IPCEF1, CDKN2D, SUMO3, FHIT, STON1, GAD2, CDH23, TSPAN11, CACNA2D3, KSR2, SLC7A2, FAM13A, SMYD3, MC4R, BBX, KIAA1614
